Relations of Homo sapiens SLC34A1 in curated interaction databases, through Pathway Commons

SLC34A1 interacts with BCAR1 (BioGRID) [PMID 33001583]; BSPRY (HPRD) [PMID 11099500]; CKMT1A (IntAct/BioGRID) [PMID 30021884]; CKMT1B (IntAct/BioGRID) [PMID 30021884]; FHL2 (HPRD) [PMID 11099500]; HPCAL1 (HPRD) [PMID 14694264]; HSP90AA1 (HPRD) [PMID 11099500]; HSP90AB1 (HPRD) [PMID 11099500]; MAST2 (HPRD) [PMID 11099500]; NHERF1 (HPRD) [PMID 11099500]; NHERF2 (HPRD) [PMID 11099500]; PDZK1 (BioGRID) [PMID 14531806]; PEX19 (HPRD) [PMID 14558883]; RIGI (BioGRID) [PMID 32513696]; YIF1A (HPRD) [PMID 11099500].
SLC34A1 is in a complex with EZR (CORUM) [PMID 22628548]; NHERF1 (CORUM) [PMID 22628548].